MYT1L (myelin transcription factor 1 like)
Homo sapiens, ChEA3 tissue library, all tissues

Content: genes co-expressed with the factor in samples of this tissue

Co-expressed genes (300):
RUNX1T1, NRXN1, MAP2, NCAM1, CDK5R1, AMER2, NBEA, CACNB4, MAPT, PPFIA2, SCN2A, SYT1, PHACTR3, KALRN, SCN3B, DLGAP1, SNAP91, UNC79, MAST1, DISP2, GNAO1, HECW1, RTN1, NSG2, GRIA2,
ATCAY, PTPRD, ANK2, NUDT3, DLG2, MAP1B, SEPTIN3, ELAVL4, CDKL5, NMNAT2, ANKS1B, CPNE6, CSRNP3, NFIB, FRRS1L, RP3-403A15.5, NFASC, NRXN3, KIF5A, SLC24A2, MPPED1, TTC3, GRIK2, TMOD2, NTRK3,
B3GAT1, SRGAP3, KCNQ3, KIAA0408, SLC4A8, KIF3C, MAGI2, GRIN2B, BSN, TTLL7, CLASP2, LRRTM4, PCLO, PAK3, TUBA1A, SYT11, CHL1, DIRAS2, MAPK8IP2, NEUROD6, PPP2R2B, RBFOX1, FAXC, STXBP1, BCL11A,
ACSL6, JAKMIP2, KIF3A, NAPB, PAK5, ATP9A, RUFY3, PNMA2, RP11-545E8.1, SGIP1, RAB3A, STMN2, KCNQ2, SYP, OLFM1, CTNNA2, CELF4, DCLK1, TMEM59L, SVOP, C14orf132, SCD5, CADPS, SLC12A5, XKR4,
LMO3, CADM2, NREP, KIDINS220, GS1-304P7.2, TMEM130, RBFOX3, APBA1, CRMP1, ARPP21, SRCIN1, CDK5R2, APLP1, PGM2L1, SCN3A, CALM1, DNAJC6, GRM5, ADCY1, KCNA2, SULT4A1, DPYSL2, RBFOX2, TRIM2, TCF4,
RAB6B, RP11-49C9.2, ARHGEF9, PSD2, ANKRD36, SYN2, BMERB1, CTTNBP2, SLITRK1, TCEAL2, KIF5C, RUNDC3A, GRIA1, MAPK10, RIMS3, DPP6, SNAP25, MGAT4C, NDRG4, CLIP3, SLC17A7, ACTL6B, KIAA1549, UNC13A, RAB3C,
SOX4, GPM6A, KCNC2, CUX2, SHC3, GAP43, ATP8A2, DOCK3, APC, CAMK2N1, TAGLN3, DCX, CACNA1E, HPCAL4, CADM3, SOX5, GPR12, CHN1, ATP2B3, SCN2B, CREG2, GRIN2A, ENO2, STX1B, ENC1,
PPP2R2C, TTC9B, FUT9, SLC22A17, DNM3, DOK6, ST8SIA3, CELF5, AKT3, ST8SIA5, SV2B, NOL4, KIF1B, CHD5, CNTN1, RPH3A, FEZ1, MCF2L2, NOS1AP, CNKSR2, OPCML, NAP1L5, ZNF382, VSNL1, NRXN2,
PTPN5, SLC6A17, EPHA5, DNM1, GABBR2, ZDHHC15, AP3B2, APBA2, SLC1A2, BCL11B, CTNND2, STOX2, ADD2, CADM1, LSAMP, AKAP6, INSYN1, PRRT2, KCNV1, GABRG2, SV2A, SCAMP5, TSPAN7, GPR137C, MEF2C,
BEX1, GRIA3, SLC8A2, SYN1, INA, RP11-307A17.2, LONRF2, SYT16, CAMK2A, SHTN1, ZBTB18, STMN4, CLVS2, ATP2B2, GNG3, ST6GAL2, NFIA, PREPL, TMEM151B, ANK3, NYAP1, ADGRB3, CPEB3, RALYL, GDAP1L1,
CORO2B, KPNA5, AKAP9, FXYD6, ATP1A3, CCDC88A, TIAM2, NOVA1, KIF1A, IDS, CDH7, ZBTB8B, PNMA8A, KIF21A, GABBR1, PEX5L, SRRM4, CAMK2B, ATL1, FBXL2, WNK3, CELF3, PGBD5, ANKRD36B, MLLT11,
HCN1, SLC6A1, TCEAL5, RPS6KA5, KCNJ9, ARNT2, TUBB2A, ZC2HC1A, MAP1A, AGAP2, ST8SIA1, CEND1, CA10, ELMOD1, XPR1, FAIM2, C11orf87, GSTA4, PHF24, EPB41L1, BEX2, JPH3, GABRA4, TCF23, GPRASP1
